Transcription factor: ARNT (aryl hydrocarbon receptor nuclear translocator) (part 4 of 7)
Species: Homo sapiens
Database: UniBind robust binding sites
Method: ChIP-seq peaks with a well-placed motif match, within 1000 bases of a transcription start site; from most of the collection's experiments

Genes with a site, most supported first, continued:
ZFP90, AC126773.6, CDH3, CDH3-AS1, CDH1, TANGO6, HAS3, UTP4, CHTF8, DERPC, VPS4A, TERF2, NQO1, NQO1-DT, NOB1, WWP2, PDPR, AARS1, DDX19B, DDX19A, DDX19A-DT, ST3GAL2, FCSK, COG4, SF3B3,
IL34, MTSS2, ENSG00000279412, ENSG00000260156, VAC14, HYDIN, CMTR2, LOC102723786, CALB2, ENSG00000262008, CHST4, TAT-AS1, MARVELD3, AC009097.2, PHLPP2, AC009097.4, AP1G1, SNORD71, ATXN1L, ZNF821, IST1, DHODH, PMFBP1, LINC01572, ZFHX3-AS1,
ZFHX3, HCCAT5, ENSG00000261227, PSMD7, PSMD7-DT, AC009053.2, PDPR2P, GLG1, MLKL, FA2H, WDR59, AC099508.1, ZFP1, BCAR1, TMEM170A, ENSG00000261717, ENSG00000291051, TMEM231, AC025287.2, GABARAPL2, ADAT1, RPL18P13, LINC02125, AC009139.1, NUDT7,
VAT1L, WWOX, AC027279.2, MAF, LINC01229, MAFTRR, DYNLRB2, ENSG00000259867, LINC01227, CDYL2, C16orf46, ENSG00000245059, GCSH, ENSG00000260643, ENSG00000284512, PKD1L2, BCO1, ENSG00000280182, GAN, ENSG00000289067, AC099524.1, ENSG00000197943, SDR42E1, ENSG00000261235, MPHOSPH6,
ENSG00000261029, AC009063.1, HSBP1, CDH13-AS2, ENSG00000288849, MLYCD, OSGIN1, AC040169.4, MBTPS1, ENSG00000260018, HSDL1, DNAAF1, TAF1C, ADAD2-AS1, WFDC1, ATP2C2, MEAK7, ENSG00000261471, COTL1, KLHL36, USP10, CRISPLD2, AC025280.1, AC025280.2, ZDHHC7,
KIAA0513, ENSG00000289551, LINC02139, MIR5093, AC092377.1, GSE1, AC018695.6, AC018695.9, CLMB, RNU1-103P, COX4I1, EMC8, IRF8, ENSG00000268804, AC135012.1, AC092327.2, FENDRR, MTHFSD, FLJ30679, ENSG00000243705, C16orf95, C16orf95-DT, FBXO31, ZCCHC14, ZCCHC14-DT,
AC010536.3, SLC7A5, ENSG00000260420, AC134312.6, ZFPM1, ZC3H18, ENSG00000289151, IL17C, MVD, SNAI3-AS1, SNAI3, CDT1, APRT, GALNS, TRAPPC2L, LOC101927793, ENSG00000261226, ENSG00000205018, CBFA2T3, ENSG00000256982, LINC00304, CDH15, SLC22A31, ZNF778-DT, ZNF778,
ENSG00000287351, RNU6-430P, ENSG00000197912, ENSG00000200084, CPNE7, CHMP1A, SPATA33, CDK10, LINC02166, SPATA2L, VPS9D1-AS1, ZNF276, FANCA, SPIRE2, TCF25, TUBB3, AC092143.2, DEF8, CENPBD1P, AFG3L1P, DBNDD1, DRC4, URAHP, RPH3AL, ENSG00000262294,
LIAT1, LOC105371430, VPS53, GEMIN4, DBIL5P, GLOD4, MRM3, AC087392.5, AC144836.1, CRK, MYO1C, INPP5K, PITPNA-AS1, PITPNA, RPA1, SMYD4, RTN4RL1-AS1, AC099684.3, DPH1, OVCA2, AC090617.10, MIR212, MIR132, HIC1, ENSG00000280333,
AC090617.2, LOC101927839, SMG6, SRR, SGSM2, AC006435.3, MNT, METTL16, PAFAH1B1, CLUH, AC005696.1, MIR1253, hsa-mir-1253, CCDC92B, RAP1GAP2, TRPV3, CTNS, SHPK, ENSG00000262304, P2RX5, P2RX5-TAX1BP3, HASPIN, CAMKK1, ATP2A3, ENSG00000263312,
ZZEF1, CYB5D2, ANKFY1, RN7SL774P, UBE2G1, ENSG00000229782, MYBBP1A, GGT6, AC118754.2, SMTNL2, PELP1, PELP1-DT, ARRB2, ZMYND15, CXCL16, PSMB6, MINK1, CHRNE, RNF167, SLC25A11, PFN1, SPAG7, AC004771.4, CAMTA2, AC004771.3,
KIF1C, INCA1, SLC52A1, ZFP3, ZFP3-DT, ZNF232, ZNF232-AS1, ZNF594, ZNF594-DT, RABEP1, NUP88, RPAIN, C1QBP, NLRP1, WSCD1, PIMREG, MED31, C17orf100, TEKT1, ENSG00000215067, RNASEK, BACC1, BCL6B, SLC16A13, SLC16A11,
ENSG00000262067, ASGR1, DLG4, ACADVL, DVL2, GABARAP, ENSG00000279641, ELP5, CTDNEP1, SLC2A4, YBX2, EIF5A, GPS2, ENSG00000224647, TNK1, PLSCR3, NLGN2, TMEM256, ENSG00000262481, TMEM102, AC113189.1, ZBTB4, ENSG00000181222, TNFSF12, TNFSF12-TNFSF13,
SENP3, EIF4A1, ENSG00000264772, SNORA48, MPDU1, MPDU1-AS1, FXR2, SHBG, SAT2, WRAP53, TP53, KDM6B, ENSG00000288748, ENSG00000288929, CYB5D1, NAA38, ENSG00000280046, CHD3, CNTROB, TRAPPC1, ENSG00000279174, AC129492.2, ENSG00000214999, ALOXE3, HES7,
VAMP2, ENSG00000263620, SNORD118, TMEM107, ENSG00000266824, BORCS6, AURKB, PFAS, SLC25A35, RPL26, ENSG00000263809, ENSG00000288750, RNF222, NDEL1, MYH10, MFSD6L, PIK3R5, PIK3R5-DT, NTN1, CFAP52, STX8, USP43, AC118755.2, AC118755.1, GAS7,
AC015908.2, ENSG00000289964, ENSG00000263684, ZNF18, ENSG00000289910, MAP2K4, RPL21P122, MIR1269B, ELAC2, HS3ST3A1, COX10, COX10-DT, HS3ST3B1, RPS18P12, AC013248.1, LOC124903931, ENSG00000279660, ZNF286A, ENSG00000255104, LOC105371559, ADORA2B, TTC19, ZSWIM7, CENPV, TRPV2,
ENSG00000239203, SNHG29, ENSG00000277108, ZNF287, AC104024.3, FLCN, ENSG00000264187, COPS3, NT5M, MED9, RASD1, PEMT, AC020558.1, RAI1, SREBF1, TOM1L2, GID4, ATPAF2, DRG2, AC087164.1, FLII, MIEF2, SHMT1, EVPLL, PRPSAP2,
ENSG00000289213, SACK1G, ENSG00000265185, ENSG00000262074, AC007952.4, SNORD3D, EPN2, SLC47A1, ENSG00000290544, ALDH3A2, AC115989.1, ULK2, AC015726.2, SPECC1, SPECC1-DT, CCDC144CP, DHRS7B, TMEM11, TMEM11-DT, NATD1, ENSG00000289453, MAP2K3, LINC02693, ENSG00000266673, ENSG00000266885,
AC131274.1, ENSG00000264970, LINC03146, KSR1, LOC124900402, NLK, PYY2, TMEM97, TNFAIP1, IFT20, POLDIP2, VMA12, ENSG00000258924, SEBOX, SARM1, AC002094.4, ENSG00000279532, SLC46A1, AC015917.2, H3P41, UNC119, SPAG5, ENSG00000227543, BLTP2, SUPT6H,
SDF2, PROCA1, RPL23A, SNORD42B, SNORD4B, TLCD1, NEK8, TRAF4, AC010761.2, AC010761.4, FAM222B, LOC101927018, PHF12, MYO18A, NUFIP2, TAOK1, AC068025.1, MIR4523, TP53I13, ENSG00000290082, GIT1, ANKRD13B, AC104564.4, ENSG00000263370, SSH2,
AC023389.1, AC104982.2, EFCAB5, NSRP1, AC104984.2, hsa-mir-423, MIR423, MIR3184, SLC6A4, BLMH, CPD, GOSR1, ENSG00000264958, AC005562.1, ENSG00000248121, ENSG00000290395, ENSG00000290928, CRLF3, ATAD5, TEFM, ADAP2, RNF135, AC138207.4, ENSG00000264148, ENSG00000266865,
LOC107984974, NF1, MIR4733HG, MIR4733, ENSG00000126861, RAB11FIP4, MIR193A, AC003101.2, RNU6ATAC7P, AC004253.2, COPRS, UTP6, LRRC37B, ENSG00000264300, ENSG00000265574, ENSG00000277511, RHOT1, LNCMB1, ZNF207, MIR632, PSMD11, AC005899.8, AC079336.1, AC079336.4, ENSG00000279781,
ASIC2, TMEM132E, TMEM132E-DT, LIG3, RAD51D, NLE1, UNC45B, SLFN5, AC022916.1, ENSG00000289211, SLFN11, SLFN12, ENSG00000267312, AC015911.5, SLFN12L, ENSG00000267321, PEX12, PIGW, MYO19, PSMB3, RPL23, SNORA21, LASP1, MIR6779, LRRC37A11P,
ENSG00000266013, PLXDC1, RPL19, ENSG00000265460, FBXL20, AC005288.1, CDK12, STARD3, TCAP, PNMT, ERBB2, MIEN1, GRB7, IKZF3, PSMD3, MIR6884, SNORD124, THRA, NR1D1, ENSG00000279199, MSL1, CASC3, RAPGEFL1, WIPF2, CDC6,
RARA, ENSG00000287644, TNS4, ENSG00000291165, ENSG00000264488, KRT10-AS1, KRTAP4-6, KRTAP4-4, KRTAP4-2, KRT13, KRT19, EIF1, RNA5SP442, HAP1, JUP, P3H4, FKBP10, NT5C3B, KLHL11, ODAD4, CNP, NKIRAS2, C17orf113, ZNF385C, KAT2A,
RAB5C, ENSG00000267261, ENSG00000267658, KCNH4, HCRT, GHDC, STAT5A, CAVIN1, ATP6V0A1, NAGLU, ENSG00000266929, HSD17B1, HSD17B1-AS1, MLX, TUBG1, RETREG3, HMGB3P27, ATP5MGP7, PLEKHH3, AC100793.2, CNTNAP1, CCR10, RPL34P30, EZH1, VPS25,
CNTD1, COA3, BECN1, PSME3, MIR6781, AARSD1, IFI35, VAT1, RND2, BRCA1, NBR1, ENSG00000267002, ENSG00000267340, TMEM106A, LOC124904138, ENSG00000279602, LINC00910, ENSG00000288909, ARL4D, MIR2117HG, MIR2117, RNU6-406P, ETV4, WHSC1L2P, MPP3,
MPP2, ENSG00000267166, AC007993.2, ENSG00000261514, TMEM101, LSM12, G6PC3, ATXN7L3, ATXN7L3-AS1, ENSG00000288877, ENSG00000267750, SLC25A39, LOC124904009, GRN, FAM171A2, ITGA2B, GPATCH8, FZD2, CCDC43, ENSG00000279879, DBF4B, GJC1, KIF18B, ENSG00000267334, C1QL1,
AC015936.2, NMT1, DCAKD, PLCD3, ACBD4, HEXIM1, AC142472.1, FMNL1, ENSG00000267121, ENSG00000233483, ENSG00000267278, KANSL1, KANSL1-AS1, GOSR2, ENSG00000261886, ENSG00000262633, MIR5089, RPRML, ENSG00000291209, ENSG00000262879, CDC27, AC068234.3, AC040934.1, NPEPPS, KPNB1-DT,
TBKBP1, OSBPL7, SCRN2, PNPO, ENSG00000234494, ENSG00000263798, AC018521.2, PRR15L, CDK5RAP3, COPZ2, MIR152, NFE2L1, NFE2L1-DT, CBX1, SNX11, SKAP1, HOXB-AS1, HOXB2, HOXB3, AC103702.1, HOXB5, HOXB7, HOXB9, TTLL6, CALCOCO2,
ATP5MC1, UBE2Z, ENSG00000248278, SNF8, ENSG00000289021, PHB1, NGFR, ENSG00000279036, NXPH3, SPOP, FAM117A, KAT7, AC027801.4, DLX3, AC009720.1, ITGA3, PICART1, PDK2, AC002401.4, ENSG00000250282, SAMD14, PPP1R9B, H1-9P, SGCA, AC015909.3,
TMEM92, XYLT2, MRPL27, EME1, LRRC59, RSAD1, MYCBPAP, AC021491.1, CACNA1G, ANKRD40, LUC7L3, ANKRD40CL, MIR8059, ENSG00000290053, AC005920.4, AC005920.1, AC005920.3, NME2, MBTD1, UTP18, TOM1L1, ENSG00000263096, MMD, SMIM36, NOG,
DGKE, C17orf67, ENSG00000262408, TRIM25, AC015912.3, AC004584.1, AKAP1, AKAP1-DT, MSI2, ENSG00000286732, LOC101927557, MRPS23, CUEDC1, VEZF1, ENSG00000280233, DYNLL2, DYNLL2-DT, ENSG00000229590, MKS1, LPO, LOC105371841, TSPOAP1-AS1, TSPOAP1, SUPT4H1, MTMR4,
SEPTIN4, LOC124904154, ENSG00000290039, RNU1-108P, RAD51C, TEX14, IGBP1C, PPM1E, TRIM37, LOC124904039, GDPD1, YPEL2, DHX40, CLTC, AC091271.1, VMP1, PTRH2, TUBD1, RPS6KB1, RNFT1, RNFT1-DT, ENSG00000213228, APPBP2, ENSG00000259349, PPM1D,
ENSG00000254114, TBX2, AC005746.2, ENSG00000267280, LINC02875, BRIP1, INTS2, MED13, ENSG00000289293, METTL2A, TLK2, MRC2, LOC107985020, MARCHF10, MARCHF10-DT, AC005972.3, CYB561, ACE, KCNH6, DCAF7, ENSG00000288894, TACO1, MAP3K3, STRADA, ENSG00000125695,
CCDC47, DDX42, PSMC5, FTSJ3, SMARCD2, GH2, PRR29, PRR29-AS1, ICAM2, SNORA50C, ENSG00000281311, TEX2, MILR1, POLG2, DDX5, CEP95, ENSG00000271779, SMURF2, LRRC37A3, AMZ2P1, GNA13, RGS9, AXIN2, CEP112, PRKCA,
ENSG00000264630, ENSG00000289587, AC006947.1, CACNG4, ENSG00000289877, PSMD12, PITPNC1, ENSG00000279361, BPTF, ENSG00000279880, KPNA2, ENSG00000267472, AMZ2, AC005332.4, ENSG00000290793, AC005332.1, SLC16A6, ARSG, WIPI1, PRKAR1A, FAM20A, LINC01482, ABCA5, MAP2K6, KCNJ2,
ENSG00000289371, ENSG00000267170, SOX9, SOX9-AS1, SLC39A11, ENSG00000265469, SSTR2, ENSG00000264860, COG1, VCF1, MTNAP1, CPSF4L, CDC42EP4, AC032019.1, SDK2, LINC00469, TTYH2, MGC16275, BTBD17, CD300A, CD300LB, LOC107985074, CD300C, ENSG00000236770, CD300LD,
AC064805.1, RAB37, NHERF1, ENSG00000266036, MIR3615, NAT9, SLC38A12, FDXR, FADS6, USH1G, OTOP2, HID1, CDR2L, MRPL58, KCTD2, ATP5PD, SLC16A5, ARMC7, NT5C, ENSG00000279035, JPT1, SUMO2, NUP85, MIF4GD, MIF4GD-DT,
SLC25A19, GRB2, ENSG00000265342, MIR3678, TMEM94, MIR6785, CASKIN2, TSEN54, LLGL2, ERLN, RECQL5, SAP30BP, AC087749.2, ITGB4, GALK1, H3-3B, UNK, MIR4738, UNC13D, WBP2, TRIM47, TRIM65, AC087289.2, FBF1, ACOX1,
TEN1, TEN1-CDK3, CDK3, EVPL, SRP68, GALR2, EXOC7, FOXJ1, RNF157-AS1, RNF157, SPHK1, AANAT, UBE2O, PRCD, SNHG16, AC015802.4, SNORD1C, ST6GALNAC2, LOC105274304, MXRA7, JMJD6, METTL23, MFSD11, SRSF2, MIR636,
AC016168.4, SEC14L1, SNHG20, SCARNA16, MIR6516, AC021683.5, TNRC6C, SYNGR2, TK1, AFMID, ENSG00000267624, BIRC5, ENSG00000279886, ENSG00000267676, ENSG00000267737, SOCS3, SOCS3-DT, PGS1, ENSG00000267432, DNAH17, CYTH1, CANT1, C1QTNF1, ENGASE, AC021534.1,
CBX2, AC100791.2, CBX4, AC116025.2, CCDC40, TBC1D16, EIF4A3, ENSG00000279259, CARD14, SLC26A11, SGSH, RNF213, ENDOV, RNF213-AS1, AC120024.1, ENSG00000290024, NPTX1, AC127496.5, BAIAP2, MIR1250, CEP131, ENSG00000260005, TEPSIN, NDUFAF8, SLC38A10,
ENSG00000185168, RENO1, AC110285.5, BAHCC1, MIR3186, AC110285.4, ACTG1, ENSG00000289182, FSCN2, FAAP100, CCDC137, OXLD1, HGS, ARL16, AC139530.1, ENSG00000262660, MRPL12, SLC25A10, MCRIP1, AC145207.2, ARHGDIA, AC145207.6, ANAPC11, ALYREF, PCYT2,
PYCR1, NOTUM, ASPSCR1, LRRC45, CENPX, RAC3, DCXR, DCXR-DT, AC129510.1, ENSG00000280407, CSNK1D, ENSG00000287737, AC132872.1, LINC01970, TEX19, CYBC1, AC132938.6, AC124283.3, MIR4525, RAB40B, ENSG00000289945, FN3KRP, ENSG00000263063, FN3K, AC024361.3,
TBCD, ZNF750, MIR8078, ROCK1P1, USP14, THOC1, ENSG00000263884, COLEC12, CLUL1, AP001178.3, ENOSF1, YES1, AP000894.4, ENSG00000266575, LOC105371956, NDC80, METTL4, EMILIN2, ENSG00000289061, MYL12B, MYL12-AS1, LINC01895, IGLJCOR18, TGIF1, ENSG00000177337,
ENSG00000262001, AP002478.2, DLGAP1, AKAIN1, ENSG00000285575, LINC00667, ENSG00000264575, AP001496.2, ZBTB14, ARHGAP28, ENSG00000266441, LINC00668, PTPRM, LOC124904242, ENSG00000266149, MTCL1, GACAT2, NDUFV2, ENSG00000265257, ENSG00000288939, TWSG1, TWSG1-DT, AP001033.3, RALBP1, PPP4R1,
ENSG00000263627, RAB31, AC006238.1, ENSG00000264714, AP001120.1, GNAL, MPPE1, AP001269.4, IMPA2, PPIAP56, TUBB6, AFG3L2, PRELID3A, SPIRE1, PSMG2, CEP76, SEH1L, CEP192, ENSG00000266969, LDLRAD4, LDLRAD4-AS3, MIR4526, MC5R, ENSG00000263748, GREB1L,
GREB1L-DT, ESCO1, SNRPD1, AC106037.3, ABHD3, MIB1, GATA6, AC027449.1, ATP7BP1, ENSG00000289624, RBBP8, AC090912.1, MIR4741, CABLES1, SLC35D4, RMC1, NPC1, ANKRD29, LAMA3, LINC02958, TTC39C, TTC39C-AS1, OSBPL1A, IMPACT, LINC01915,
AC018697.1, ZNF521, SS18, TAF4B, KCTD1, AC090206.1, AQP4-AS1, AQP4, CHST9, DSC2, ENSG00000265888, DSG2, LRRC37A7P, ENSG00000289064, TRAPPC8, AC009831.1, ENSG00000280380, RNF125, ENSG00000263917, RNF138, ENSG00000265008, GAREM1, LOC112268208, ENSG00000228835, NOL4,
AC104985.1, MAPRE2, ZNF397, ZSCAN30, ZNF271P, AC011815.1, ZNF24, ZNF396, INO80C, ENSG00000267140, ENSG00000289891, GALNT1, RMP24, ENSG00000278986, RPRD1A, ELP2, SLC39A6, ENSG00000288917, MOCOS, COSMOC, FHOD3, TPGS2, KIAA1328, LINC01902, PIK3C3,
SYT4, SETBP1-DT, SETBP1, ENSG00000280365, SLC14A2, EPG5, PSTPIP2, ATP5F1A, ARK2N, ARK2C, PIAS2, KATNAL2, HDHD2, IER3IP1, ENSG00000267228, ENSG00000279707, SMAD2, ENSG00000286583, CTIF, ENSG00000279629, AC100778.1, AC100778.4, DYM, C18orf32, AC100778.3,
MIR1539, RPL17-C18orf32, RPL17, SNORD58B, LIPG, ACAA2, SCARNA17, ENSG00000252139, ENSG00000267322, MYO5B, MBD1, CXXC1, MRO, ME2, ELAC1, ENSG00000267699, SMAD4, ENSG00000289868, MEX3C, DCC, AC016383.1, ENSG00000280098, MBD2, C18orf54, STARD6,
RAB27B, CCDC68, TCF4, TCF4-AS1, MIR4529, ENSG00000267325, LINC01416, AC009271.1, TXNL1, WDR7, FECH, NARS1, ATP8B1-AS1, ATP8B1, MALT1, MALT1-AS1, ZNF532, SEC11C, RAX, LMAN1, CCBE1, AC010776.2, PMAIP1, ENSG00000267153, RNF152,
TNFRSF11A, ZCCHC2, PHLPP1, BCL2, KDSR, KDSR-DT, VPS4B, SERPINB8, LOC105372165, CDH7, TMX3, ENSG00000264845, RTTN, LOC105372180, LOC100421257, CBLN2, LINC02864, AC090398.1, CYB5A, ZNF407, ZNF407-AS1, AC015819.2, TSHZ1, LOC107985177, AC103808.3,
AC103808.1, ZNF516-AS1, ZNF516, ZNF516-DT, ENSG00000266256, ENSG00000276397, ZNF236, ZNF236-DT, AC093330.3, MBP, AC091027.3, NFATC1, CTDP1, CTDP1-DT, AC068473.5, AC021594.2, SLC66A2, TXNL4A, RBFA, AC090360.1, ADNP2, PARD6G, PLPP2, MIER2, SPMAP2,
RNA5SP462, MADCAM1, TPGS1, ENSG00000266933, CDC34, BSG, ENSG00000267751, HCN2, POLRMT, FGF22, RNF126, AC004156.1, ENSG00000267530, LOC101928450, PTBP1, R3HDM4, ARID3A, AC005391.1, WDR18, GRIN3B, CNN2, ABCA7, ENSG00000279753, ARHGAP45, GPX4,
STK11, ATP5F1D, MIDN, ENSG00000288704, CIRBP, CIRBP-AS1, FAM174C, PWWP3A, NDUFS7, AC005329.3, ENSG00000248015, GAMT, DAZAP1, RPS15, APC2, C19orf25, REEP6, PCSK4, PLK5, AC027307.1, ADAMTSL5, MEX3D, UQCR11, ENSG00000267059, TCF3,
AC005256.1, ATP8B3, REXO1, KLF16, AC012615.5, AC012615.1, ABHD17A, ADAT3, SCAMP4, CSNK1G2, BTBD2, ENSG00000275468, MKNK2, IZUMO4, MOB3A, AP3D1, PLEKHJ1, SF3A2, MIR6789, OAZ1, ENSG00000273734, LINGO3, SPPL2B, LSM7, TMPRSS9,
TIMM13, LMNB2, LINC01775, GNG7, SGTA, THOP1, ZNF554, ZNF556, ZNF57, ZNF77, TLE5, GNA11, GNA15-DT, NCLN, CELF5, NFIC, SMIM24, SMIM44, DOHH, FZR1, CACTIN, PIP5K1C, ENSG00000266989, DAPK3, EEF2,
PIAS4, AC016586.1, ZBTB7A, MAP2K2, STAP2, MPND, SH3GL1, UBXN6, AC011498.1, HDGFL2, PLIN5, SEMA6B, TIPE1, MYDGF, FEM1A, AC005523.1, ENSG00000290068, TICAM1, UHRF1, PTPRS, TINCR, SAFB2, SAFB, HSD11B1L, MICOS13,
RPL36, DUS3L, FUT6, FUT3, VMAC, ENSG00000267314, RANBP3, RANBP3-DT, RFX2-AS1, ENSG00000267299, RFX2, ENSG00000284490, ACER1, ALKBH7, GTF2F1, ENSG00000214347, MIR6790, KHSRP, SLC25A23, CRB3, TUBB4A, CD70, RPL7P50, TNFSF14, TRIP10,
GPR108, MIR6791, SH2D3A, INSR, ARHGEF18, ENSG00000267852, ZNF358, MCOLN1, PNPLA6, XAB2, PET100, ENSG00000268400, STXBP2, AC008763.1, RETN, ENSG00000269711, TRAPPC5, EVI5L, PRR36, MAP2K7, AC010336.1, SNAPC2, CTXN1, ENSG00000269139, TIMM44,
AC010336.8, ELAVL1, ENSG00000289255, FBN3, CERS4, AC022146.2, ENSG00000167774, RPS28, NDUFA7, RAB11B, MIR4999, RAB11B-AS1, MARCHF2, HNRNPM, ENSG00000279827, ZNF414, ADAMTS10, ZNF558, MBD3L1, AC008734.2, ENSG00000267332, ZNF699, ZNF559, ZNF559-ZNF177, ZNF121,
ZNF562, ENSG00000196605, ENSG00000266950, PIN1, PIN1-DT, OLFM2, SHFL, ANGPTL6, PPAN, PPAN-P2RY11, EIF3G, MIR4322, S1PR2, MRPL4, AC011511.3, ICAM5, ICAM4-AS1, ENSG00000167807, FDX2, ICAM3, TYK2, CDC37, MIR1181, PDE4A, ATG4D,
KRI1, CDKN2D, ILF3, ILF3-DT, QTRT1, DNM2, MIR638, CARM1, YIPF2, TIMM29, SMARCA4, LDLR, SPC24, DOCK6, RAB3D, TMEM205, PLPPR2, SWSAP1, AC024575.1, ZNF653, ENSG00000267477, ECSIT, ELOF1, ACP5, ZNF627,
ZNF833P, ZNF823, ZNF441, ZNF491, ZNF439, ZNF69, ZNF700, ENSG00000267179, ZNF433, ZNF433-AS1, ZNF844, ZNF136, ZNF563, ZNF442, ZNF799, ENSG00000268744, ZNF443, ENSG00000268870, ZNF709, ENSG00000269755, ENSG00000196826, ZNF564, ZNF791, ZNF490, MAN2B1,
WDR83, DHPS, ENSG00000285589, FBXW9, TNPO2, HOOK2, JUNB, PRDX2, THSD8, RNASEH2A, RTBDN-AS1, RTBDN, MAST1, DNASE2, AC020934.2, GCDH, SYCE2, MIR5695, FARSA, CALR, RAD23A, GADD45GIP1, NFIX, NACC1, STX10,
IER2, AC011446.3, ENSG00000267598, CACNA1A, YJU2B, MRI1, C19orf53, AC008686.1, MIR181D, MIR181C, BRME1, CC2D1A, RFX1, AC022098.4, IL27RA, AC022098.2, MISP3, MIR1199, ENSG00000141858, PRKACA, ADGRL1-AS1, ADGRE5, DDX39A, PKN1, GIPC1,
DNAJB1, TECR, MIR639, ADGRE3, ZNF333, ADGRE2, SLC1A6, CASP14, OR1I1, SYDE1, HACL2, NOTCH3, BRD4, LOC124904643, AC005785.1, AKAP8, AKAP8L, CYP4F22, OR10H1, UCA1, RAB8A, HSH2D, CIB3, FAM32A, AP1M1,
AC020911.3, KLF2, EPS15L1, ENSG00000289330, C19orf44, CALR3, CHERP, AC008764.6, AC008764.5, MED26, ENSG00000141979, TMEM38A, SMIM7, ENSG00000268790, SIN3B, MYO9B, HAUS8, OCEL1, NR2F6, ENSG00000269095, BABAM1, ENSG00000269307, ANKLE1, ABHD8, MRPL34,
DDA1, ANO8, GTPBP3, CCDC194, BST2, MVB12A, AC010319.3, TMEM221, NXNL1, ENSG00000269035, SLC27A1, PGLS, PGLS-DT, COLGALT1, UNC13A, MAP1S, FCHO1, B3GNT3, RPL18A, CCDC124, MAST3, IFI30, MPV17L2, RAB3A, AC005759.1,
PDE4C, IQCN, LSM4, PGPEP1, MIR3189, LRRC25, SSBP4, ISYNA1, ELL, FKBP8, KXD1, UBA52, REX1BD, CRLF1, TMEM59L, KLHL26, CRTC1, UPF1, GDF1, CERS1, COPE, DDX49, HOMER3, SUGP2, ARMC6,
SLC25A42, TMEM161A, ENSG00000064489, RFXANK, ENSG00000213999, BORCS8, NR2C2AP, ENSG00000280282, SUGP1, MAU2, GATAD2A, TSSK6, NDUFA13, ENSG00000258674, PBX4, LPAR2, GMIP, ZNF101, ZNF14, ENSG00000266904, ZNF56P, ZNF506, ENSG00000267581, ZNF253, ZNF93,
ZNF682, ZNF737, ZNF708, ZNF493, LOC105372321, ZNF429, AC123912.4, ZNF43, ZNF257, LINC01233, ZNF99, ZNF730, AC074135.1, ZNF724, ZNF675, ZNF726, LINC00662, LINC02987, LOC105372348, ENSG00000267799, UQCRFS1, UQCRFS1-DT, VSTM2B-DT, POP4, PLEKHF1,
C19orf12, ENSG00000289030, CCNE1, URI1, ZNF536, AC005597.1, TSHZ3, ENSG00000267662, ZNF507, DPY19L3, DPY19L3-DT, ANKRD27, RGS9BP, CEP89, FAAP24, RHPN2, LRP3, SLC7A10, CEBPG, PEPD, CHST8, ENSG00000277013, ENSG00000289539, AC016587.1, PDCD2L,
UBA2, LOC124904695, WTIP, ZNF302, SCGB2B2, ENSG00000279329, ZNF181, AC020910.5, ENSG00000267767, ENSG00000269037, LINC00904, ZNF792, GRAMD1A, ENSG00000269303, SCN1B, HPN, LOC124904701, FXYD3, MIR6887, LGI4, FXYD7, FXYD5, LSR, USF2, ENSG00000288942,
HAMP, MAG, ENSG00000289845, DMKN, GAPDHS, TMEM147, TMEM147-AS1, COX6B1, ENSG00000226510, KMT2B, IGFLR1, U2AF1L4, ENSG00000188223, PSENEN, ENSG00000267120, LIN37, PROSER3, ARHGAP33, APLP1, NFKBID, LRFN3, SDHAF1, SYNE4, TBCB, POLR2I,
ENSG00000279504, CAPNS1, ZNF146, ZNF565, LINC00665, ZFP82, ZNF566, ZNF566-AS1, AC092295.1, ZNF260, ZNF529, ZNF529-AS1, ZNF382, ZNF567, ENSG00000225975, ZNF850, ZNF850-DT, ZNF790, ZNF345, ENSG00000291239, ZNF829, ZNF568, ZNF585B, ZNF383, LINC01535,
AC016590.1, AC016590.4, ZNF875, ZNF527, ZNF570, ZNF569, ZNF540, ZNF571, ZFP30, ZNF781, ZNF607, ENSG00000267552, ZNF573, ENSG00000267422, AC008395.1, DPF1, SPINT2, C19orf33, YIF1B, CATSPERG, AC005625.1, PSMD8, GGN, SPRED3, TSLIG3C,
RYR1, MAP4K1, EIF3K, ACTN4, ECH1, HNRNPL, AC011455.1, RINL, SIRT2, NFKBIB, SARS2, MRPS12, AC011455.6, FBXO27, ENSG00000268510, LRFN1, GMFG, SAMD4B, AC011445.2, PLEKHG2, TIMM50, DLL3, EID2B, AC011500.3, EID2,
DYRK1B, FBL, PSMC4, ZNF546, ZNF780B, ZNF780A, AC005614.1, ENSG00000269749, MAP3K10, CCNP, AKT2, PLD3, C19orf47, PRX, SERTAD3, SERTAD3-AS1, BLVRB, SPTBN4, NUMBL, COQ8B, ITPKC, SNRPA, ACTMAP, RAB4B, ENSG00000171570,
EGLN2, ENSG00000268797, CYP2T1P, CYP2S1, HNRNPUL1, CCDC97, LOC105372401, B9D2, TMEM91, ENSG00000255730, EXOSC5, BCKDHA, B3GNT8, DMAC2, AC243960.3, ENSG00000289298, DMRTC2, LYPD4, ARHGEF1, ERFL, RABAC1, ATP1A3, ENSG00000285505, DEDD2, ZNF526,
GSK3A, ENSG00000279539, ERF, ENSG00000268643, CIC, PAFAH1B3, PRR19, TMEM145, ENSG00000213904, CEACAMP10, LYPD3, PHLDB3, ETHE1, ZNF575, IRGQ, ZNF576, SRRM5, ZNF428, CADM4, PLAUR, SMG9, KCNN4, LYPD5, AC006213.2, ENSG00000267191,
ZNF155, ZNF222, ENSG00000267022, ENSG00000267144, ZNF284, ZNF234, ENSG00000289428, ZNF226, AC138470.2, ZNF227, ENSG00000267173, ZNF285, ENSG00000267188, ZNF229, ENSG00000224366, PVR, MIR4531, ENSG00000252200, CEACAM16-AS1, ENSG00000288773, CBLC, BCAM, NECTIN2, TOMM40, ENSG00000267282,
APOE, CLPTM1, RELB, CLASRP, ZNF296, ENSG00000267348, PPP1R37, TRAPPC6A, BLOC1S3, KLC3, ERCC2, POLR1G, ERCC1, FOSB, RTN2, PPM1N, VASP, OPA3, EML2-AS1, GIPR, QPCTL, SNRPD2, ENSG00000279407, FBXO46, ENSG00000267395,
SIX5, DMPK, DMWD, SYMPK, IRF2BP1, NOVA2, CCDC61, IGFL4, LOC93429, PPP5C, PNMA8A, CALM3, PPP5D1P, ENSG00000279161, DACT3, DACT3-AS1, PRKD2, SLC1A5, AC008622.2, AP2S1, ARHGAP35, NPAS1, TMEM160, ZC3H4, SAE1,
MIR3190, MIR3191, BBC3, CCDC9, AC008532.1, MEIS3, SLC8A2, KPTN, ENSG00000268061, NAPA, ZNF541, BICRA, AC010519.1, BICRA-AS2, NOP53, SELENOW, PLA2G4C-AS1, PLA2G4C, LIG1, ZSWIM9, CARD8, CARD8-AS1, ZNF114, ENSG00000268186, SYNGR4,
TMEM143, GRIN2D, GRWD1, LMTK3, SPHK2, RPL18, AC022154.1, DBP, SEC1P, CA11, FUT2, MAMSTR, BCAT2, HSD17B14, PPP1R15A, NUCB1, AC026803.1, BAX, FTL, ENSG00000269706, NTF4, AC008687.3, ENSG00000283663, SNRNP70, LIN7B,
PPFIA3, C19orf73, AC011450.1, TEAD2, DKKL1, PTH2, GFY, PIH1D1, FLT3LG, ENSG00000273189, RPL13A, RPS11, SNORD35B, FCGRT, NOSIP, PRRG2, RRAS, SCAF1, BCL2L12, IRF3, PRMT1, AP2A1, FUZ, MED25, PTOV1,
PTOV1-AS1, PNKP, IL4I1, ATF5, NUP62, SIGLEC11, VRK3, ZNF473, ZNF473CR, ZNF473-AS1, ENSG00000287001, MYH14, KCNC3, AC008655.2, NR1H2, POLD1, GARIN5A, EMC10, JOSD2, AC008743.1, SYT3, SHANK1, C19orf48P, KLK8, KLK10,
KLK12, ENSG00000267990, LOC100133225, LINC01872, ENSG00000268595, ENSG00000267905, ETFB, ENSG00000268889, ZNF175, ENSG00000289967, SPACA6, HAS1, ZNF613, ZNF615, ZNF432, AC011468.5, ZNF616, ZNF836, ENSG00000267827, AC010320.1, ZNF766, ZNF480, AC010320.3, ZNF610, ZNF528,
ZNF528-AS1, ZNF808, ZNF701, LOC137778871, ZNF83, LOC122539214, ENSG00000288953, ZNF600, ZNF320, ZNF888, ENSG00000269646, ZNF321P, ZNF816, ZNF816-ZNF321P, AC010328.1, ERVV-2, ZNF160, ZNF415, ZNF347, ZNF665, ENSG00000290987, ZNF525, ZNF765, ZNF813, ENSG00000270347,
ENSG00000269842, MYADM, PRKCG, MIR935, CACNG6, TNNT1, ENSG00000267110, DNAAF3, LOC124904795, SYT5, AC010327.5, AC010327.7, PPP6R1, BRSK1, AC020922.4, COX6B2, IL11, TMEM238, RPL28, UBE2S, SHISA7, ISOC2, ZNF628, ENSG00000269859, NAT14,
SBK2, SBK3, ZNF579, ZNF524, FIZ1, ZNF865, ZNF784, ZNF580, CCDC106, U2AF2, EPN1, AC008735.2, NLRP8, ZNF787, ZNF444, ZSCAN5A, ZSCAN5A-AS1, AC006116.9, ZNF542P, ZNF583, ZNF667-AS1, ZNF667, ZNF471, ZFP28, ZFP28-DT,
ZNF71, ZIM2-AS1, ZNF835, RPL7AP69, ZNF264, ZNF805, AC005261.3, ZNF460, ZNF460-AS1, ZNF543, ZNF304, AC005261.2, ZNF547, TRAPPC2B, ENSG00000268133, ZNF548, ENSG00000269533, ZNF17, ZNF749, ZNF772, ENSG00000268163, ENSG00000268266, ZNF419, ENSG00000268107, ZNF773,
ZNF549, ZNF416, ZNF134, ZNF551, ENSG00000269026, ZNF671, ZNF776, ZNF586, ZNF552, ENSG00000268750, ZNF587B, ZNF587, ZNF814, ZNF417, ENSG00000269476, ZNF418, ZNF256, ZSCAN1, ZNF135, ZSCAN18, ZNF274, ZNF544, ENSG00000283515, ZNF8-ERVK3-1, ZNF8-DT,
ZNF8, ZSCAN22, LOC105372480, A1BG-AS1, ZNF497, ENSG00000268230, ENSG00000269054, ZNF837, RPS5, MIR4754, ENSG00000232098, ZNF584, ZNF324B, ZNF324, SLC27A5, TRIM28, RN7SL525P, CHMP2A, UBE2M, ENSG00000267858, SH3YL1, ACP1, LOC105373346, LOC100996637, LINC01875,
LINC01115, SNTG2, SNTG2-AS1, PXDN, MYT1L, ENSG00000288786, TRAPPC12, ADI1, LOC124907725, RNASEH1, RNASEH1-DT, ENSG00000286905, COLEC11, AC010907.2, ENSG00000289136, ENSG00000229550, LOC112268411, ENSG00000232044, RSAD2, CMPK2, RNF144A, ENSG00000290050, AC092617.1, KIDINS220, MBOAT2,
ENSG00000290023, AC093904.1, ITGB1BP1, CPSF3, ADAM17, ENSG00000271855, YWHAQ, HPCAL1, LOC101929691, NOL10, RN7SL832P, ATP6V1C2, PDIA6, LINC01954, KCNF1, SLC66A3, ROCK2, AC099344.2, E2F6, GREB1, NTSR2, LPIN1, AC106875.2, AC012456.2, TRIB2,
AC009486.2, LOC100506474, LRATD1, NBAS, DDX1, MYCN, MYCNOS, ENSG00000279663, VSNL1, KCNS3, RDH14, LINC01376, MIR4757, TTC32, ENSG00000271991, WDR35, WDR35-DT, MATN3, LAPTM4A, ENSG00000223734, AC098828.2, SDC1, PUM2, SLC7A15P, RHOB
